Disease: PLA2G6-related neurodegeneration, infantile-onset
Species: Homo sapiens
Database: Orphanet rare diseases and associated genes
Description: A rare neurodegeneration with brain iron accumulation (NBIA) disorder characterized by global developmental delay and eventual regression, increasing neurological involvement with symmetrical spastic tetraplegia, loss of cognitive and bulbar function, seizures and optic atrophy. The infantile form of PLAN, which has onset before three years of age, is most common relative to juvenile-onset and adult-onset forms, and individuals may present with symptoms anywhere along a continuum.
Identifier: ORPHA:35069
Parent terms: is a PLA2G6-related neurodegeneration; is a Genetic peripheral neuropathy

Associated genes (1):
- PLA2G6 (phospholipase A2 group VI): disease-causing germline mutation(s)
